Transcription factor: FOS (Fos proto-oncogene, AP-1 transcription factor subunit) (part 1 of 5)
Species: Homo sapiens
Database: UniBind robust binding sites
Method: ChIP-seq peaks with a well-placed motif match, within 1000 bases of a transcription start site; from most of the collection's experiments

Genes with a site, most supported first (12551):
DYNLT4, ENSG00000290041, MAST2, S100A2, LMNA, ENSG00000228917, ENSG00000289377, SLC25A45, POGLUT3, AC022509.4, PRECSIT, TRAJ8, TRAJ7, RBM25, ENSG00000258813, RFFL, ENSG00000266304, GATAD2A, EMP3, SPRED2, PAX8, AL161937.1, LINC01275, ENSG00000289351, LINC02026,
RNU6-821P, AC123595.1, ENSG00000231881, ENSG00000223485, SUN1, TRIB1, GSN, AL354956.1, SH2D5, AL663074.1, LYPLA2, LAPTM5, TRAPPC3, MAP7D1, STK40, MIR6732, SPATA1, GNG5, GBP2, S100A10, SLC39A1, TAGLN2, MGST3, DNM3, LAMC1,
LOC124900414, RNU5A-8P, LINC02608, CAPN2, ENSG00000258082, B3GALNT2, ENKUR, ENSG00000225652, ENSG00000289518, LINC02709, ENSG00000289919, AC124276.1, CD59, ENSG00000284969, CELF1, LPXN, SLC3A2, PPP1R14B, PPP1R14B-AS1, ENSG00000289259, FADD, RAB30, RAB30-DT, PAFAH1B2, AP001267.4,
TRIM29, PRDM10, PRDM10-DT, AC008083.2, TUBA1C, ENSG00000258101, KRT8, KRT18, MYL6B, STAT6, TBC1D15, LOC105369908, AC138123.1, AC089983.2, TEX26-AS2, ELF1, ENSG00000290808, ENSG00000256221, SEPTIN7P1, FOXA1, TTC6, ENSG00000214900, DMAC2L, MIDEAS, AC018904.2,
AC007950.2, ISG20, RN7SL346P, ADGRG1, LOC388282, ENSG00000260851, ENSG00000260156, ANKRD11, TUBB3, AC092143.2, LINC03146, SLFN12, DUSP14, NME1-NME2, NME1, H3-3B, SRP68, SEPTIN9, QTGAL, ENSG00000262001, DLGAP1-AS6, TUBB6, BCL2, ENSG00000290068, YJU2B,
TPM4, IQCN, AC092067.1, ENSG00000280023, COQ8B, SLC1A5, IL4I1, ATF5, NUP62, AC010327.5, AC010327.7, ENSG00000239899, FOSL2, RTN4, AAK1, TMEM127, FHL2, AC017002.6, ENSG00000279164, HM13-AS1, AL121583.1, Y_RNA, RPN2, RNU6ATAC38P, SLC9A8,
MIR155, ENSG00000237945, ENSG00000159216, CLDN14-AS1, ENSG00000289221, HSCB, CHEK2, Z82244.1, POLR2F-AS1, TNRC6B, LOC124905134, TMEM43, ENSG00000228242, ENSG00000290044, CSRNP1, AC092053.2, SPATA12, GBE1, LEKR1, KPNA4, KRT8P12, B3GNT5, SLC49A3, WDR1, RBPJ,
RNU7-11P, SNORA26, DANCR, LOC107986281, MIR4449, ENSG00000284968, ENSG00000243280, AC078850.2, TMEM144, CLCN3, ENSG00000248884, AC123595.2, LUCAT1, Metazoa_SRP, LINC02863, ENSG00000288758, LINC01366, MIR4645, TGILR, GPANK1, ENSG00000225914, BRD2, AL645941.1, HSD17B8, CUTA,
GLO1, LAMA2, TNFAIP3, AL627422.2, ZKSCAN1, ENSG00000279086, CAV2-DT, AGAP3, CTSB, CHILL1, CLU, RDH10-AS1, AP001208.1, KLF10, ENSG00000253669, ENSG00000289653, ENSG00000251003, RN7SKP155, ENSG00000253227, PVT1, RANBP6, ATOSB, ZNF169, MSANTD3, AL359636.1,
AL359636.2, ZBTB43, LOC124900275, DNASE1L1, AL139287.1, RERE, ENO1, ENO1-AS1, CTNNBIP1, KIF1B, MFN2, AL096840.2, LINC00339, LINC01635, ENSG00000289694, WASF2, LINC01778, SPOCD1, AL356379.2, LOC107984948, RNU5D-1, ENSG00000237352, AL450468.2, AHCYL1, ENSG00000273373,
TMIGD3, ADAMTSL4, MIR4257, ENSG00000238279, MIR6737, RAB13, ENSG00000285641, IL6R, ENSG00000289103, BCAN-AS2, IFI16, FCRLB, ENSG00000289432, ENSG00000289573, AC244034.2, LAMB3, NEK2, NEK2-DT, AC092803.1, AC092803.4, ENSG00000227925, AL360006.1, AL160408.4, VIM, ENSG00000279819,
RN7SKP241, AC069547.2, JMJD1C, HK1, ITPRIP, FANK1-AS1, PKP3, AMPD3, LOC124902629, MIR6073, ALKBH3-AS1, AC087521.3, SLC39A13, PPP2R5B, ENSG00000289883, RIN1, CLCF1, ENSG00000256514, AP003419.3, P2RY6, MSANTD4, FXYD2, AP004609.1, CENATAC, AC005293.1,
GABARAPL1, ENSG00000255968, ENSG00000257906, HDAC7, IGFBP6, MYG1, HOXC10, ENSG00000251151, ENSG00000273049, ENSG00000289854, MMP19, ERBB3, LOC390332, TBK1, AC135279.4, RASSF3-AS1, BEST3, AC011601.1, SDSL, CIT, RPS20P31, SRSF9, RNF10, LOC128071547, PSMD9,
ENSG00000256950, AC069503.4, LINC02985, DENR, LOC105370047, PARP4, LNX2, ENSG00000186184, LINC02274, AC013451.2, LINC01629, AL158800.1, EVL, ENSG00000289862, ENSG00000137843, EIF3J, EIF3J-DT, SHC4, CYP19A1, ENSG00000259712, USP3, SMAD3, LINC01585, UNKL, AC087190.2,
LITAF, SNX29, NPIPB2, BMERB1, AC026401.2, ABCA15P, ENSG00000283421, ALDOA, AC093512.1, LOC100421259, AC020978.6, ENSG00000279621, LINC01227, PKD1L2, MIR22HG, CORO6, SSH2, EFCAB5, NR1D1, AC019349.1, KRT15, AC018521.3, ENSG00000263798, RNA5SP448, CYTH1,
TGIF1, GNAL, AP005137.2, ENSG00000267101, AC027097.2, ENSG00000264116, ADNP2, AC005256.1, GNA15-DT, MFSD12, AC005786.2, AC022146.2, MIR7974, BABAM1, ENSG00000269307, ENSG00000273654, ENSG00000289845, PCAT19, ERCC1, KLKP1, EPS8L1, ZNF274, ENSG00000236008, RPS13P4, CCDC121,
GPN1, ENSG00000227938, ENSG00000223951, LINC03063, RNU6-951P, ENSG00000239332, ST3GAL5, ENSG00000231747, RALB, AC068282.2, ACVR1, PSMD14-DT, PSMD14, DHRS9, NFE2L2, COQ10B, CFLAR, CASP8, SNORD70B, AC009955.2, ENSG00000234193, ENSG00000230385, PRNP, BFSP1, TRPC4AP,
PELATON, LINC01270, PTPN1, RN7SL672P, LTN1, ENSG00000156273, GRIK1-AS3, PDXK, AP001053.1, ENSG00000289564, Z82244.2, MYH9, MICALL1, RANGAP1, HRH1, RNU6-454P, AC099541.1, LOC124906232, CCDC12, COL7A1, ENSG00000285635, AC026341.1, ZBTB38, ENSG00000290079, ENSG00000214145,
TM4SF19, ENSG00000273331, CPEB2-DT, TLR6, ENSG00000205794, ODAPH, GPAT3, EIF4E, LOC101927259, SH3D19, TRIM2, AGA-DT, LINC02226, MIR4458HG, AC091965.1, RAI14, AC008875.3, TNPO1, ST13P12, ENSG00000250362, ARL14EPL, SYNPO, LARP1, ENSG00000288615, AC110011.1,
ENSG00000248996, HNRNPH1, GMDS, GMDS-DT, LINC01011, ENSG00000271361, ENSG00000288612, GCNT2P1, ZSCAN31, ENSG00000289467, ENSG00000290051, MDC1, TUBB, VWA7, ENSG00000288879, KCTD20, PXT1, CNPY3, ENSG00000287825, MAD2L1BP, ADGRF4, GCLC, LINC01564, IBTK, ENSG00000237234,
AL355881.1, AHI1, AHI1-DT, ENSG00000237499, ENSG00000257065, ENSG00000289851, STXBP5-AS1, LINC02901, AGPAT4, AC073957.1, MICALL2, ENSG00000225981, IGF2BP3, CREB5, PURB, AC004854.2, LIMK1, TRIP6, MIR6875, LINC02577, PNPLA8, IFRD1, LOC128031837, ENSG00000288640, ENSG00000224897,
MIR3926-1, MIR3926-2, SARAF, AC044849.1, MCM4, RNU6ATAC32P, SDCBP, C8orf44, LINC00964, LOC105375743, RN7SL329P, MIR1208, LY6K, PLEC, JAK2, KDM4C, LURAP1L-AS1, GCNT1, ENSG00000289123, RPL31P43, TRAF1, AL513122.2, AL161731.1, AL360268.1, NUP188,
DOLK, PTPA, AL161785.2, PBDC1, ENSG00000289870, IKBKG, FUNDC2, CAMTA1, ENSG00000237436, TNFRSF9, ERRFI1, PIK3CD-AS2, DHRS3, AC254633.1, ENSG00000288927, UBR4, SLC66A1, AKR7A2, LINC02596, MIR4425, ZNF683, GPR3, SESN2, RCC1, TTC39A,
CC2D1B, AL513218.2, AC093424.1, GCLM, F3, ENSG00000288736, DCLRE1B, AP4B1, AL591742.2, MIR942, ENSG00000244619, ECM1, MCL1, IL6R-AS1, SLC50A1, AL590666.1, ENSG00000290105, DEDD, FCRLA, CD247, RNU6-307P, ASCL5, ENSG00000232296, RPS6KC1, CNIH4,
SNAP47, PCNX2, ENSG00000251508, WDR37, ARHGAP21, MIR3611, ARID5B, PALD1, ENSG00000289592, DUSP13B, ARHGAP19, ARHGAP19-SLIT1, SFXN3, POLL, DPCD, AP006621.4, KCNQ1-AS1, SLC67A1, PPFIBP2, AC090559.2, ENSG00000289621, LOC102723575, FADS3, FOSL1, RELT,
ENSG00000255507, RBM7, C11orf71, ENSG00000255663, AP000757.2, USP2-AS1, VWA5A, RPAP3, ENSG00000257433, MIR1293, CD63, PMCH, ENSG00000281344, ENSG00000257221, RNF34, MIR5188, NAA16, ENSG00000230731, ADPRHL1, RNASE7, ZNF219, ABHD4, AC243965.2, ENSG00000289531, ENSG00000258623,
AC004817.3, GPATCH2L, AC016526.4, ENSG00000258404, LINC00239, CYFIP1, AC127522.1, AC013356.3, RN7SL487P, RNU6-90P, MAP2K1, EFL1, ABHD2, AC013565.3, FURIN, ENSG00000289464, ARRDC4, TNFRSF12A, CLDN6, UBALD1, AC018767.1, GSPT1, VPS35L, IL21R, AC135050.5,
ITGAX, PLEKHG4, PMFBP1, WDR59, OSGIN1, COTL1, ENSG00000289423, ANKRD11-AS2, VPS9D1, URAHP, TRPV3, SPAG7, MIR6864, MIR6865, CD68, WRAP53, TP53, LINC02093, MAP2K3, SPAG5, ENSG00000227543, ENSG00000263370, EVI2B, GRB7, KRTAP2-4,
STAT5B, ANKRD40, ENSG00000227036, SLC25A19, SAP30BP-AS1, UBALD2, MGAT5B, C1QTNF1-AS1, AC100791.1, BAIAP2, HGS, ARL16, ENSG00000289867, MYO5B, NEDD4L, AC090409.1, ATP8B3, DPP9, CCDC159, RAB3D, TMEM205, GDF15, LINC01531, MAP3K10, AXL,
ZNF235, RSPH6A, NPAS1, MIR3190, MIR3191, PPP1R15A, MIR3681HG, AC012065.1, YPEL5, ACYP2, ENSG00000214533, RNU6-105P, VAMP5, LOC105373496, LIMS1, UBXN4, AC005540.1, NBEAL1, DNAJB2, MROH8, ENSG00000235408, LINC01271, RIPOR3-AS1, ENSG00000289445, ENSG00000227702,
ENSG00000289546, RNA5SP493, LOC124900476, ZNRF3-AS1, CSNK1E, APOBEC3B, SCUBE1-AS1, TBC1D22A, IL17RC, ENSG00000288550, LINC02009, P4HTM, LOC124909376, RPL24, ENSG00000244119, ARHGAP31-AS1, HSPBAP1, SLC35G2, EEF1A1P45, LOC101928105, AC084211.1, BCL6, SDHAP2, LINC00885, ENSG00000289219,
RNU6-910P, STX18, STX18-AS1, N4BP2, LINC02265, ENSG00000283156, ENSG00000290817, RUFY3, SGMS2, LOC100419318, CCT5, ATPSCKMT, ENSG00000188850, ANKRD55-AS1, LOC124900212, HEXB, FNIP1, ENSG00000273217, ENSG00000279584, SLC22A4, RPS13P6, CTNNA1, CTNNA1-AS1, VTRNA1-1, ENSG00000292256,
NDST1, STK10, LOC105377730, RNF182, LNC-LBCS, H4C3, NEU1, HCG25, BICRAL, LOC105375070, NFKBIE, ENSG00000164393, LINC02542, ENSG00000236347, SLC2A12, ENSG00000290029, LINC02539, ENSG00000276680, ULBP2, MIR4648, DAGLB, ENSG00000227014, ENSG00000196295, ANLN, MATCAP2,
LINC03211, RNU6-863P, LOC100420647, KPNA7, CYP3A5, ZNF3, MUC12-AS1, RNA5SP241, LINC-PINT, CYREN, STMP1, REPIN1, ENSG00000248538, LOC101929269, RHOBTB2, MIR6876, ERLIN2, LOC102723701, LINC03042, HGSNAT, CA13, ENSG00000258256, SLEAR, LOC101927413, ENSG00000253819,
AC135166.1, TMEM65, NDRG1, LOC124900268, GLDC, ENSG00000287287, LOC101927234, RNU6-1160P, AL133477.3, ENSG00000226604, PHF19, NIBAN2, STXBP1, URM1, LINC01503, KDM6A, ZNF674-AS1, ZNF674, TIMP1, LOC124905237, ACOT7, MTHFR, CLCN6, DDI2, GALE,
AL590609.3, RPS6KA1, SFN, TENT5B, PHACTR4, RN7SL371P, AC114489.1, MRPS15, RRAGC, RRAGC-DT, ENSG00000235549, LINC02811, ZFP69B, LINC01144, EFCAB14-AS1, TTC4, MIR760, CHI3L2, NRAS, LOC105378933, AL139420.2, AL589765.7, S100A16, SHC1, AIM2,
CD84, F11R, Z99943.1, ENSG00000250762, Z97198.1, RC3H1, RC3H1-DT, TMCC2, SLC45A3, ENSG00000271680, ENSG00000237074, CD55, LBR, LOC124904546, AL161640.1, GNG4, LYST, AL359259.1, AL359764.2, MAP1LC3C, ENSG00000224727, LOC105376381, KIAA1217, RN7SL241P, CREM,
NCOA4, AC022387.2, ENSG00000279406, USP54, AC073389.1, KIF20B, AL157400.3, AL355490.2, DNMBP, OLMALINC, ENSG00000289301, CACUL1, AC051649.1, PHLDA2, STIM1, TRIM5, ZNF143, ZNF143-AS1, MICAL2, NUCB2, HPS5, GTF2H1, TSG101, ENSG00000289499, ENSG00000255270,
AC021573.1, MIR3161, LINC02739, ENSG00000255139, DDB1, AP001363.2, TMEM179B, AP001160.3, ENSG00000290057, RELA, RELA-DT, SYT12, ALDH3B1, PDE2A-AS1, GAB2, TENM4-AS1, SYTL2, SLC36A4, RNU7-187P, ENSG00000256540, RPS20P29, SLC2A14, ENSG00000290484, C3AR1, SLC38A2,
RAPGEF3, SLC48A1, AC121338.1, VDR, TMBIM6, RNU6-1273P, KRT5, SP1, CD63-AS1, ENSG00000274823, DDIT3, LOC128125814, MDM2, MIR5700, SLC41A2, RIC8B, ENSG00000257545, CORO1C, RPL7AP60, RPLP0, ENSG00000256128, KBTBD7, ENSG00000176124, CCDC70, ENSG00000285448,
TMTC4, TRAJ24, TRAJ23, LOC101927690, RDH11, AL133313.1, ACYP1, ENSG00000284959, AL136040.2, STON2, SEL1L, LOC124903422, EXD1, CHP1, SPTBN5, LOC105370792, TRIM69, DUOXA1, GABPB1, ENSG00000244879, GABPB1-IT1, RPL32P30, TCF12-DT, ENSG00000240163, ANXA2,
LINC02205, UACA, PKM, NPTN, ARID3B, ENSG00000270919, MIR5572, AC115102.1, MIR5587, HMOX2, UBN1, AC010333.3, ZNF764, MT2A, FHOD1, CAMKK1, DLG4, ALOXE3, GAS7, CDRT8, SACK1G, KSR1, ENSG00000278977, CCL5, JUP,
NBR1, ETV4, AC068234.3, OSBPL7, SP6, TOB1, TOB1-AS1, AKAP1, AKAP1-DT, MILR1, GPRC5C, FDXR, SLC16A5, RECQL5, SAP30BP, MFSD11, SRSF2, ENSG00000267737, RN7SL454P, NPLOC4, MAFG, AC106037.3, RPL23AP77, SS18, ENSG00000280365,
ENSG00000267764, TCF4, SERPINB8, LOC105372165, AC015819.2, PLEKHJ1, SF3A2, MIR6789, RNU6-993P, ENSG00000289543, CD320, ENSG00000167807, FDX2, ADGRL1-AS1, AC010463.3, ENSG00000259242, ENSG00000288731, ENSG00000289246, DEDD2, PLAUR, KCNN4, ZNF227, ZNF233, NKPD1, FOSB,
LOC93429, TPRX2, AC026803.2, DNAAF3-AS1, PTPRH, AC108488.1, AC093904.1, RNA5SP85, NCOA1, AC013267.2, THADA, EPCAM, ENSG00000288932, MIR4434, LINC02579, ENSG00000235035, DYSF, STAMBP, PCGF1, CAPG, IL33R, ENSG00000278962, RNU4ATAC, ENSG00000265451, PLEKHB2,
ZEB2, ZEB2-AS1, ENSG00000275372, TNFAIP6, AC006460.1, SLC39A10, SATB2, SATB2-AS1, ENSG00000229647, LOC105373854, ABCA12, LINC01963, ENSG00000233143, PTPRN, INHA, OBSL1, RNU6-107P, AC114812.2, SRXN1, SNPH, AL133396.2, LOC128706665, DSTN, LOC124904972, SRC,
AL359555.2, MIR3646, ZNF217, EEF1A2, RCAN1, RUNX1-AS1, KCNJ6, DSCR4, DSCR8, ENSG00000205622, XKR3, MED15, CRYBB2P1, ATF4, CENPM, BX539320.1, BHLHE40-AS1, LOC102723663, RPL13AP27, ANKRD28, TBC1D5, SACM1L, ENSG00000230530, TREX1, CDHR4,
TWF2-DT, ENSG00000279144, ARF4, ENSG00000272146, SLMAP, RNU6-488P, SLC49A4, RAB7A, AC097105.1, ENSG00000289885, LINC00880, NCEH1, AC108667.2, AP2M1, ENSG00000197099, ENSG00000226652, AC080129.1, AC069213.1, ENSG00000249673, LOC124900179, PGM2, RPL37P14, LNX1-AS2, SRP72, ENSG00000289393,
GRSF1, ANKRD17, PRKG2-AS1, SEC31A, THAP9, THAP9-AS1, MCUB, SCOC, ANAPC10, ABCE1, ENSG00000285713, GATB, RN7SL446P, RAPGEF2, DDX60L, AC012055.1, MIR4276, AC074194.1, ACSL1, MIR3945HG, ENSG00000249539, SLC1A3, ENSG00000248587, EGFLAM-AS4, MEF2C,
FER, MARCHF3, AC005355.1, PSD2-AS1, VTRNA1-2, GNPDA1, SPINK13, ENSG00000289702, LOC100128059, ENSG00000290019, PDLIM7, ENSG00000230570, ENSG00000219993, CAP2, H2BC8, H2AC8, ZSCAN9, RN7SL471P, PPP1R18, PSORS1C1, CCND3, HSP90AB1, ENSG00000284999, TRAF3IP2, LINC01010,
PDE7B-AS1, LOC102723690, ENSG00000288551, RAET1E, RAET1L, FBXO5, AL080276.2, AL445307.1, PHF10, AL354892.1, AL354892.2, TMEM184A, AC006483.2, RPA3, ENSG00000225992, UPP1, DDC-AS1, VOPP1, EIF4EP4, AC000065.2, COG5, ENSG00000289434, RNU6-1272P, INSIG1, INSIG1-DT,
AC105206.1, PPP2R2A, ENSG00000233858, DNAJC5B, CSPP1, COPS5, AP001330.1, ENSG00000253438, ENSG00000254275, ZNF623, MROH1, SMARCA2, FOCAD-AS1, APTX, NFX1, ENSG00000279489, LOC100420114, AL355377.4, ISCA1, LINC02843, KLF4, AKNA, LHX6, RN7SL30P, FUBP3,
ENSG00000148362, TOR4A, TBL1X, RNU6-800P, TCEANC, DDX3X, HEPH, CLIC2, PLEKHN1, SCNN1D, ENSG00000233542, KCNAB2, KLHL21, ENSG00000232912, KAZN, ENSG00000283234, PNRC2, ENSG00000229167, LSM10, RNA5SP44, OOSP1P1, NRDC, ORC1, PRPF38A, AL353651.1,
GTF2B, ZNF326, ENSG00000228175, EPS8L3, LAMTOR5, LAMTOR5-AS1, ENSG00000226419, OTUD7B, LOC112268239, CDC42SE1, SPRR2D, UBAP2L, LTAP1, ENSG00000288835, CRABP2, DCAF8, DCAF8-DT, ENSG00000289141, AL356441.1, ENSG00000272205, SLC19A2, Z99572.1, RABGAP1L, ABL2, TPR,
ENSG00000232212, ENSG00000229747, NUCKS1, YOD1, MIR3122, HHIPL2, LINC02815, AL160004.1, ENSG00000286263, ENSG00000213026, ENSG00000229672, ENSG00000233117, AKR1C3, NET1, IL15RA, GATA3-AS1, ITGB1-DT, LOC105378305, UBE2D1, ANK3, AL133551.1, MRPS16, ENSG00000227540, ZMIZ1, SNCG,
TM9SF3, SLC25A28, ENSG00000260475, BLOC1S2, GBF1, NFKB2, CCDC186, MIR2110, FAM204A, BAG3, TACC2, FAM24B-CUZD1, ENSG00000226900, ENSG00000289568, DEAF1, EPS8L2, AP2A2, RHOG, TRIM34, OR6A2, DENND2B, ENSG00000255159, TMEM41B, SBF2, ZBED5,
ZBED5-AS1, LINC02547, BTBD10, AC021269.3, CYP2R1, SAAL1, ENSG00000255254, RCN1, ENSG00000220204, ENSG00000255443, LOC101928894, YPEL4, FAM111B, ENSG00000289635, STX3, FKBP2, LOC114841035, RBM4B, SPTBN2, TOP6BL, MIR6860, GSTP1, TCIRG1, ENSG00000260877, NUMA1,
LRRC51, LRTOMT, LINC01537, ARAP1, STARD10, SMCO4, MED17, YAP1, PTS, REXO2, PHLDB1, NINJ2, TIGAR, ENSG00000255966, RPS20P28, CLEC2B, EMP1, ARHGDIB, AC022509.3, SLC38A2-AS1, SLC38A4-AS1, RND1, RACGAP1, LIMA1, KRT80,
ITGA5, DCTN2, SLC35E3, GLIPR1L2, NAP1L1, ENSG00000257345, LINC02410, TMPO, TMPO-AS1, ARL1, NT5DC3, ENSG00000257327, TXNRD1-AS1, ERP29, WSB2, GCN1, AC068790.2, AC068790.5, GOLGA3, RNF6, STARD13, AL627232.1, ENSG00000215483, KBTBD6, KBTBD6-DT,
ENSG00000279677, DIAPH3, LINC00460, AL445649.1, TUBGCP3, AL161668.1, ENSG00000280129, SLC7A8, GMPR2, NEDD8, NEDD8-MDP1, DHRS1, NOP9, AP4S1, RN7SKP193, FRMD6, GNPNAT1, GNPNAT1-DT, PLEKHG3, ZFYVE26, LOC107984709, PAPLN, GTF2A1, GTF2A1-AS1, TDP1,
UBR7, OTUB2, AL049839.3, LOC124903417, LOC124903420, SNORD114-28, SNORD114-27, CINP, TECPR2, NSMCE3, ENSG00000261635, LOC105370777, SHF, AC051619.8, SPPL2A, RPS13P8, ARPP19, ENSG00000259265, RPLP1, ENSG00000275527, PPCDC, ENSG00000278991, BCL2A1, MFGE8, RNU7-195P,
AC015660.5, RHBDF1, SSTR5, SSTR5-AS1, DNASE1, TRIDDENT, ALG1, NAGPA, AC087190.1, ENSG00000262097, ENSG00000261045, NPIPB8, ENSG00000198106, ENSG00000289029, ENSG00000260899, TMEM265, PHKG2, MYLK3, AC007491.1, KIFC3, CHST4, IST1, MLKL, BCAR1, GSE1,
AC010538.1, RAP1GAP2-AS1, ACADVL, CNTROB, ENSG00000230647, PMP22, AC005703.2, SNHG29, ENSG00000277108, ATPAF2, MIEF2, AC104564.4, NSRP1, AC104984.2, hsa-mir-423, MIR423, MIR3184, PSMD11, MIR378J, VAT1, MPP3, AC015936.2, ENSG00000267446, SP2, ENSG00000264920,
TMEM100, MSI2, VEZF1, BRIP1, KPNA2, TRIM65, AC087289.2, SPHK1, SEC14L1, SNHG20, SCARNA16, MIR6516, LOC400622, PGS1, MILIP, SLC16A3, METRNL, THOC1, ENSG00000263884, ENSG00000266373, ARHGAP28, KDSR, KDSR-DT, LINC01910, AC027575.2,
ENSG00000267409, PLPP2, FSTL3, MISP, CIRBP, TJP3, KHSRP, LRRC8E, ENSG00000196826, ZNF564, MAP1S, AC010504.1, DMKN, ACTN4, ENSG00000288919, SERTAD1, AC010271.2, RABAC1, LYPD3, SMG9, DMPK, DACT3-AS1, BBC3, AKT1S1, TMEM18,
EIPR1, ENSG00000290023, RRM2, ROCK2, ASXL2, ZNF512, ENSG00000259080, CLIP4, ENSG00000227028, AC008280.3, AC092839.2, RNU6-634P, LOC105374780, VTRNA2-2P, PCBP1-AS1, LOC112268419, EVA1A-AS, AC092675.1, LYPD1, AC008063.2, DYNC1I2, DLX1, ENSG00000232788, NCKAP1, STAT4-AS1,
SNORD70, FASTKD2, MDH1B, ENSG00000237892, ENSG00000223725, LINC00607, DIRC3, LOC124907995, CAB39, RNU6-268P, RAB17, RAB17-DT, AC012076.1, ANKMY1, SDCBP2, SDCBP2-AS1, ENSG00000274949, AL158042.1, MAPRE1, BLCAP, SNHG17, SERINC3, CTSA, NEURL2, ZNF335,
ENSG00000228663, GNAS, TPD52L2, ENSG00000290226, UCKL1, APP, MIS18A, LOC124905013, DYRK1A, TFF1, AL133493.2, AP001476.3, COMT, CRKL, ENSG00000253823, ZNF280A, IGLV3-22, LOC105372988, ENSG00000249590, RNU6-564P, AC004832.4, AC004832.5, PISD, LOC124905119, MRTFA,
PACSIN2, ENSG00000273272, ENSG00000289947, THUMPD3-AS1, AC090948.2, RAB5A, EFHB, NEK10, TGFBR2, OSBPL10-AS1, LRRFIP2, ZBTB47, ENSG00000232455, UCN2, ENSG00000228350, IP6K2, ENSG00000242849, ENSG00000174840, AC092418.2, DNASE1L3, LINC02040, KBTBD8, AC020655.1, ARL6IP5, AC079382.2,
CIP2A, DZIP3, NAA50, QTRT2, CCDC191, LINC00901, ENSG00000274732, ENSG00000275348, TPRA1, AC117383.1, SERP1, SELENOT, ENSG00000287899, LINC00501, LINC02015, PSMD2, MAP3K13, RNF168, AC139887.1, MED28, MED28-DT, TMEM156, WDR19, ENSG00000249207, CXCL8,
BMP2K, ENSG00000288685, ENSG00000289869, NDUFC1, NAA15, AC097658.3, RN7SKP235, ENSG00000250771, PALLD, AC080188.1, AC122719.3, AC027335.1, ENSG00000279450, AC026785.3, OSMR, ENSG00000249740, PELO-AS1, ELOVL7, MAST4, ENSG00000229666, MIR583, CAST, AC020900.1, NREP, DMXL1,
ENSG00000249494, SNCAIP-AS3, SEC24A, PITX1-AS1, TGFBI, CD14, ARAP3, ENSG00000289478, MIR5197, SH3RF2, GRXCR2, SH3TC2, MIR584, SH3TC2-DT, ENSG00000253348, AC008429.3, ENSG00000280139, PRR7, ENSG00000246334, N4BP3, MAML1, ENSG00000289863, LOC105374971, KIAA0319, TDP2,
ACOT13, GMNN, DDX39BP2, HCG27, AL662844.4, CLIC1, ENSG00000286974, AGPAT1, ENSG00000289975, TCP11, TFEB, MRPS18A, SUPT3H, RPL36P10, EFHC1, LOC128092246, DST, LOC124900229, KHDC1L, CD109, CD109-AS1, MIR587, ENSG00000217041, PKIB, PERP,
ULBP3, EZR, EZR-AS1, RNU6-293P, ENSG00000226445, HDAC9, GIRGL, GPNMB, ENSG00000234999, ENSG00000232546, SNORA14A, YWHAG, ENSG00000231170, LMTK2, ZSCAN25, ENSG00000290682, MIR4653, PLOD3, ZNHIT1, RNU6-1136P, SRPK2, AC004917.1, ENSG00000243193, HILPDA, HILPDA-AS1,
ENSG00000273184, SSMEM1, LOC101928782, CREB3L2, ZYX, FAM131B-AS2, CHPF2, RHEB, ENSG00000270966, DEFB135, AP006248.6, LOC105379311, AC105046.2, SCARA5, ANK1, ENSG00000289514, CHRNA6, SNORA1B, ENSG00000213003, YWHAZ, ENSG00000253395, ENSG00000202360, AP003469.3, RPL5P24, SYBU,
LOC124902026, MIR7848, ENSG00000280326, AL137071.1, PLGRKT, FOCAD, AQP3, KLF9, TMC1, GNA14-AS1, RPS20P25, AL161447.2, IARS1, CDC14B, CTSV, WHRN, TNC, AL356309.2, AL158151.4, ENSG00000288956, PAEP, EXD3, NOXA1, ENSG00000169084, ZBED1,
GEMIN8, ASB9, PIR, ACOT9, AL592164.2, UBA1, WDR45, ENSG00000288053, KDM5C, RNA5SP507, XPNPEP2, LINC02243, ARHGEF6, RAB39B, PLEKHG5, KLHDC7A, HP1BP3, LOC107984928, SYTL1, XKR8, AL512288.1, AC092265.1, SDC3, ENSG00000284543, MTMR9LP,
ENSG00000290045, HDAC1, ZNF362, AIRIM, RLF, FOXJ3, RIMKLA, MIR5584, BTBD19, LOC124900439, YIPF1, AL603840.1, TM2D1, ROR1-AS1, LINC01359, ENSG00000248458, C1orf141, ZRANB2-DT, MGC27382, PTGFR, LINC01781, ENSG00000267561, KYAT3, RBMXL1, EVI5,
BCAR3, DNTTIP2, SLC44A3-AS1, AC099670.3, VAV3, OVGP1, PHTF1, DENND2C, VTCN1, PDZK1, PRUNE1, MINDY1, GABPB2, S100A12, S100A3, S100A4, RPS27, ADAR, GBA1, LOC124904686, KHDC4, BGLAP, DUSP23, ENSG00000232879, NECTIN4,
RN7SL466P, C1orf226, UAP1, LRRC52-AS1, UCK2, GPR161, ENSG00000285622, METTL13, AL139142.1, ENSG00000226570, LAMC2, NMNAT2, ENSG00000289099, ARPC5, IVNS1ABP, LINC01036, ENSG00000235083, RGS2, RO60, UCHL5, GLRX2, ENSG00000229989, RABIF, ENSG00000224671, AL592146.1,
RAB29, AC119673.1, IL20, ENSG00000203706, GPATCH2, SPATA17, DISP1, CAPN8, RN7SKP276, LINC00184, LINC01132, LINC01348, AL139161.1, LGALS8, LGALS8-AS1, FH, AKT3, RN7SL148P, HNRNPU, ZMYND11, RNA5SP298, PITRM1, ENSG00000289994, AL596094.1, ENSG00000270811,
CELF2, FAM107B, DCLRE1C, STAM, STAM-DT, NEBL, ENSG00000231920, ENSG00000279029, SVIL, LOC124902403, MAP3K8, LOC124906892, CEP164P1, CISD1, PHYHIPL, AL592430.2, AIFM2, ADAMTS14, UNC5B-AS1, ENSG00000231471, ENSG00000277981, GHITM, RNU1-19P, ENSG00000271880, ENSG00000272734,
AL136982.7, ANKRD22, KIF11, NOC3L, ANKRD2, SLF2, AL138762.1, RNU6-1231P, SH3PXD2A-AS1, GSTO1, MIR4483, ENSG00000228169, TIAL1, LINC00601, JAKMIP3, PWWP2B, RPL5P28, LOC124906938, SYT8, KCNQ1, AC091564.6, RPL21P97, LOC101928008, ENSG00000255400, ENSG00000256282,
CD44, CD44-DT, SLC1A2-AS1, AL135934.1, MIR3973, ACCS, CD82, CHRM4, CNOT12, ENSG00000254853, AP003557.2, ZFP91, ENSG00000255073, ENSG00000280010, PRPF19, ENSG00000257052, RNU6-933P, LRRN4CL, WDR74, RTN3, MARK2, NEAT1, AIP, MIR3165, ENSG00000256007,
ARAP1-AS2, PAAF1, EMSY-DT, GDPD4, ANKRD42, CREBZF, MAML2, BIRC3, MMP7, MMP10, MMP1, RNU6-277P, POU2AF1, MPZL2, ENSG00000280032, ENSG00000263873, MIR100HG, AP001970.1, OR8D1, ROBO4, RPUSD4, SIRAL1, ENSG00000278215, LINC02725, SNX19,
ENSG00000255327, WNK1, AC005912.2, AC005865.2, ENSG00000291189, GAPDH, PEX5, AC018653.1, NECAP1, ZNF705A, BORCS5, LOH12CR2, RPL37AP9, EPS8, SOX5-AS1, RASSF8, RASSF8-AS1, ENSG00000290042, LINC00941, DENND5B, BICD1, BICD1-AS1, CNTN1, PPHLN1, ZCRB1,
SMARCD1, SMAGP, ENSG00000257649, ENSG00000257389, ENSG00000285692, ENSG00000257477, AC034102.7, ENSG00000278400, LRP1, ARHGAP9, SLC16A7, LOC100419700, AC078962.1, RPSAP52, GRIP1, ENSG00000256678, ENSG00000289595, AC025423.1, ZFC3H1, RAB21, ENSG00000257497, ENSG00000257894, PAWR, ENSG00000258215, AC010201.1,
ENSG00000257725, LINC01619, LTA4H, AC089985.1, NUAK1, ENSG00000257611, AC007695.1, CRY1, AC078929.1, VHRT, AC073575.2, MIR6762, ENSG00000257359, ENSG00000279087, RNU6-927P, GJB2, IFT88, LOC105370103, SLC7A1, ENSG00000232117, ENSG00000236094, FRY, ENSG00000288767, SPART-AS1, LINC00547,
ENSG00000271216, NRAD1, LINC01198, AL157369.1, RNY1P6, ENSG00000223880, UCHL3, ENSG00000261553, AL354811.2, ENSG00000289204, ENSG00000286334, ENSG00000287330, AL138701.2, ENSG00000272274, ENSG00000227248, NAXD, NAXD-AS1, ING1, AL442128.2, PNP, ENSG00000259068, RNF212B, PABPN1, CHMP4A, ENSG00000254692,
SYF2P1, G2E3-AS1, AL136298.1, AL121790.2, LOC112268136, ENSG00000258998, SOS2, ENSG00000258711, ENSG00000258537, ENSG00000258503, AL365295.2, AL163953.1, KTN1, CCDC198, LINC03033, LINC01303, RHOJ, ENSG00000258689, BBOF1, ENTPD5, AL049775.2, AL049775.3, AL135818.2, BDKRB1, ENSG00000258793,
SNORD114-19, SNORD114-18, SNORD114-22, SNORD114-21, SNORD114-23, SNORD114-29, AL355836.2, ENSG00000259088, EIF5, ENSG00000291313, TUBGCP5, MIR211, ENSG00000280396, ENSG00000259380, SPRED1, EIF2AK4, ENSG00000251161, LOC105376713, MAPKBP1, SNAP23, AC051619.7, GATM, AC025580.3, ENSG00000259354, MIR7973-1,
MIR7973-2, ENSG00000280362, ENSG00000278513, ENSG00000273721, ENSG00000259557, TLN2, SMASR, SMAD3-AS1, AAGAB, IQCH, AC027237.4, LOC124903523, STRA6, ENSG00000279235, ZFAND6, ENSG00000289704, SNHG21, AC105339.6, ENSG00000286505, AKAP13, ENSG00000258754, NR2F2-AS1, AC012409.4, LRRK1, ALDH1A3-AS1,
TM2D3, ENSG00000289028, AL023881.1, PRSS22, AC003965.2, ENSG00000260350, GRIN2A, MIR365A, AC009152.6, XYLT1, CRYM, AC005632.3, PDZD9, AC008870.1, IL4R, AC106739.1, XPO6, KAT8, AC026471.4, ENSG00000260450, LOC102723323, CHD9NB, CHD9, MMP2, AC092140.1,
ENSG00000260148, ENSG00000245768, ENSG00000260068, ENSG00000246898, RNA5SP429, ENSG00000279123, LINC01572, ENSG00000278862, LOC105371354, LOC101928230, AC092142.2, MEAK7, AC092127.1, CLMB, AC093519.2, AC126696.1, ABR, RILP, ARRB2, LOC105371509, PITPNM3, SPICP3, SOX15, MIR1288, LOC124903940,
MPRIP, AC104024.4, ENSG00000280198, MFAP4, ENSG00000262681, AC015726.1, LOC124903956, RAB34, RPL23A, PHF12, RNU6-1034P, AC005899.8, RNA5SP441, CCR7, AC004231.3, KRTAP2-3, KRTAP4-6, ENSG00000248807, ENSG00000279602, MIR6782, WNT3, SPOP, DLX4, AC015912.1, CUEDC1,
MTMR4, ENSG00000289147, ENSG00000267526, TACO1, SNORD104, SNHG25, SNORA50C, ENSG00000281311, ENSG00000264057, RNA5SP444, AC006947.1, PSMD12, SOX9, SOX9-AS1, AC064805.1, UNK, MIR4738, AC087289.5, LOC124900399, LOC124904076, YES1, AP000894.4, LOC105371956, AP000864.1, ENSG00000263682,
RIOK3, LAMA3, TTC39C, OSBPL1A, MIR3929, RPRD1A, MOCOS, ENSG00000280212, ACAA2, SCARNA17, ENSG00000252139, ENSG00000267322, RAB27B, ENSG00000252284, RNU6-567P, SERPINB7, LINC01893, MIDN, ENSG00000288704, YJU2, ENSG00000280247, ALKBH7, KEAP1, ENSG00000269693, ZSWIM4,
ENSG00000267582, MIR3189, ELL, HOMER3, ENSG00000269019, ZNF276-AS1, POP4, SCN1B, FXYD5, SBSN, CAPNS1, ECH1, ITPKC, TRAPPC6A, BLOC1S3, PRMT1, ZNF614, MYADM, ENSG00000224579, SSC5D, SBK3, AC144450.1, TRAPPC12, ENSG00000236790, LOC105373418,
AC099344.2, AC106875.2, AC009486.1, RNA5SP86, VIT, LINC01913, LINC01914, AC009236.1, CALM2, ENSG00000273269, LOC105369165, EML6, UGP2, ENSG00000289943, LGALSL, ENSG00000223935, ENSG00000288986, AC012370.1, LINC02831, LINC01812, SNRNP27, RAB11FIP5, AC010913.1, INO80B, INO80B-WBP1,
LBX2, LBX2-AS1, CREG2, AC011753.2, ENSG00000237753, IL1A, IL1RN, LINC01191, LINC01823, SFT2D3, GPR39, TEX41, ENSG00000229143, NMI, AC019197.1, ENSG00000254552, KLHL41, ENSG00000213148, WIPF1, CHN1, ENSG00000234663, ZSWIM2, ENSG00000274845, HECW2-AS1, HECW2
